SCFA iModulon
Escherichia coli K-12 MG1655, iModulonDB, dataset precise1k

Regulator: RpoN and AtoC and IHF
Function: Short-chain fatty acid (acetoacetate) transport and catabolism
Category: Uncharacterized
Overlap with the known regulon: precision 100%, recall 100%
Method: independent component analysis of an RNA expression compendium
Expression variance explained: 0.04%

Member genes:
- atoD (b2221): acetyl-CoA:acetoacetyl-CoA transferase subunit alpha [Lipid transport and metabolism]
- atoA (b2222): acetyl-CoA:acetoacetyl-CoA transferase subunit beta [Lipid transport and metabolism]
- atoE (b2223): short chain fatty acid transporter [Lipid transport and metabolism]
- atoB (b2224): acetyl-CoA acetyltransferase [Lipid transport and metabolism]
